Organism: Homo sapiens
Source: Rat Genome Database disease ontology annotations
Evidence codes: IAGP association of genotype and phenotype; IEP expression pattern

Genes annotated directly (2):
- MIR146A (microRNA 146a): susceptibility, IAGP PMID:30642347
- IL10 (interleukin 10): IEP PMID:24717969

Disease: Pregnancy-associated Malaria
The co-occurrence of pregnancy and malaria caused by Plasmodium falciparum.
Identifier: DOID:9008227
Synonyms: PAM
Parent terms: is a Plasmodium falciparum malaria; is a Parasitic Pregnancy Complications
